Gene list: embryonic heart tube development (GO:0035050)
Species: Drosophila melanogaster
Database: FlyEnrichr library GO Biological Process GeneRIF
Set type: genes linked to the term through PubMed papers that mention both

Genes (17):
- abd-A (abdominal A)
- Abd-B (Abdominal B)
- Col4a1 (Collagen type IV alpha 1)
- Fas3 (Fasciclin 3)
- Hand (hand)
- hh (hedgehog)
- LanB1 (LanB1)
- Mmp1 (Matrix metalloproteinase 1)
- Mmp2 (Matrix metalloproteinase 2)
- org-1 (optomotor-blind-related-gene-1)
- pnr (pannier)
- pnt (pointed)
- rhea (rhea)
- svp (seven up)
- Tl (Toll)
- tup (tailup)
- Ubx (Ultrabithorax)
